Structure: bronchiole smooth muscle
Species: Mus musculus
Database: Alliance of Genome Resources curated wild-type expression
Identifier: EMAPA:36339
Parent terms: part of bronchiole
Aspect: anatomical structure

Genes expressed here (3):
- Plod2 (procollagen lysine, 2-oxoglutarate 5-dioxygenase 2): (TS28, immunohistochemistry) PMID:16996725
- Cep164 (centrosomal protein 164): (TS28, knock-in reporter) PMID:31990917
- Acta2 (actin alpha 2, smooth muscle, aorta): (TS28, immunohistochemistry) PMID:20553735
